ERGOCORNINE
Homo sapiens, Probes & Drugs

Targets (4):
- ADRA1A (adrenoceptor alpha 1A): biochemical pActivity 7.98
- DRD1 (dopamine receptor D1): biochemical pActivity 7.44
- DRD2 (dopamine receptor D2): biochemical pActivity 9.15
- HTR7 (5-hydroxytryptamine receptor 7): biochemical pActivity 7.98
